parallel
Homo sapiens, Harmonizome dataset GeneRIF Biological Term Annotations

Set type: biological term
Association: gene-biological term associations from literature-supported statements describing functions of genes
Measurement: association by literature curation

Genes (277):
ANXA2, MAPK14, LMNA, NPPB, ACTC1, HIF1A, F3, AGT, PTGS2, AHR, MIR143, IL2, TLR4, MUC6, FGF2, XIAP, CLCN5, CEP55, CNR1, SOD1, HTR4, POLD4, PRTN3, FMR1, HTT,
FCGR2A, MIR1275, KATNAL2, KLK7, APPL1, TNNI3, AR, EDN1, RBM10, BCL2L1, NPM1, SLC9A1, HNRNPC, TMBIM6, CD274, PTEN, DRD2, BDNF, BAG6, CRP, CCL5, MIR145, KHDRBS3, PDCD1, NOS2,
GAS6, FGFR1, RHOA, STAT3, CXCL8, NFKB1, IL4, ITGB1, ATM, DOT1L, NR1H2, CRIPTO, NR1H3, ROCK1, IAPP, IFNG, BAK1, AHSG, HMOX1, SOX2, OPRK1, PECAM1, RICTOR, OXT, POMC,
SIGLEC9, PIK3CD, LCN2, GH1, VWF, CDKN2A, LRRFIP1, RAC2, POU5F1, LONP1, PON1, BAX, RELA, FABP7, DEFB126, DIO3, CYP8B1, MMP11, KDR, SRF, ITPR3, PTPN22, CDK5RAP2, F2R, KIT,
JAK2, IL7, TGM2, PRKCA, CASR, PCSK9, IL1A, MDC1, CRIPTO3, RB1, ELP1, THY1, BUB1, F2RL1, SELP, KRAS, PIK3CA, RPA1, INSL3, HVCN1, ICAM1, NR4A1, GALR1, CDK2, EGFR,
CCND1, CD38, FERMT1, DRD3, HNRNPA1, CASP3, DOCK2, SPRY2, MMP2, EPHA2, APP, CDX2, FABP4, CCL2, AVP, SLC6A4, PDCD6IP, SNCA, KLK5, MICA, CD44, LEP, IL1B, TOP1, HBA1,
DYSF, HBEGF, MAPT, TFAP2E, LGALS13, TLR2, AKT1, PKD1, NOS3, SCD, F7, HLA-B, SLC12A6, GHRL, GRM1, WASF2, CYP7A1, JUN, RPA2, CTNNA1, MKI67, KCNN4, KCNQ1, KRT19, RXFP2,
MAVS, CHI3L1, CD28, IL6, GRID2, IL17A, CTLA4, CHEK2, DAB2, POLB, PRKN, CHGA, JAG1, APPL2, IL2RG, STAT5A, CREB1, IL5, ERRFI1, OFD1, TP53AIP1, CIITA, ITGB1BP2, CHRNA4, BST2,
SEL1L, ADRM1, HAND2, ENAH, SFTPD, ROBO1, RPTOR, IDH2, VEGFA, SLC4A2, FNDC5, MUC1, SHC1, MEF2A, PAK1, NOD2, SIRT2, TRPV6, GAL, RAN, KCNQ4, PAX6, IGF1, TNFSF11, CLDN11,
PTGDS, MAPK3, PRNP, TP53, SERAC1, MSH2, IL13, BCL2, CCL11, PARK7, EZH2, MCL1, NOX4, MAPK1, FAP, KL, IFI16, DPP4, CSNK1E, WAS, DUSP1, SH2B3, PI4KA, CBL, FLT3,
TP53BP1, VCAM1, P2RX7, ACE, CHD8, B2M, HFE, PKHD1, ATF3, TNF, NUDT9, OCLN, SRC, AMFR, MUS81, IL6R, INSM1, CDK1, MAP3K8, PIK3CG, FTO, TGFB1, CD34, CR2, ADIPOQ,
BCKDHA, MTOR
